microRNA set: CUCCGCA
Species: Gallus gallus
Database: miEAA, miRBase Seed family mature

microRNAs (1):
- gga-miR-12261-5p
